Gene set: GOBP_REGULATION_OF_CELL_MORPHOGENESIS
Species: Homo sapiens
Database: MSigDB 2026.2.Hs, GO biological process
Description: regulation of cell morphogenesis
Exact source: GO:0022604

Members (193):
ALDOA ANAPC2 ANKRD27 ANXA1 ARAP1 ARHGAP15 ARHGAP18 ARHGEF18 ARHGEF7 ARMCX5-GPRASP2 ARPIN ATP10A BAIAP2 BAMBI BCL11A BCL9L C15orf62 CACNG7 CAMK2B CAPRIN1 CAPRIN2 CCL11 CCL13 CCL2 CCL24
CCL3 CCL7 CD44 CDC42EP1 CDC42EP2 CDC42EP3 CDC42EP4 CDC42EP5 CDKL3 CDKL5 CFL1 CLDN3 CLDN4 CNTN2 COCH CORO1B CORO1C CPNE5 CPNE6 CPNE8 CPNE9 CRK CSF1R CUL7 CUX1
CUX2 DAPK3 DBN1 DHX36 DLG1 DLG4 DMTN DNMBP DVL1 DVL2 DVL3 EEF2K EFNA5 ENPP2 EPB41L3 EPHA4 EPHB2 EPS8 ERMN EZR F11R FAM171A1 FBXW8 FERMT2 FES
FGD1 FGD2 FGD3 FGD4 FGD5 FGD6 FGR FMNL1 FMNL2 FMNL3 FYN FZD4 GPRASP3 GRIP1 HCK HEXB HPN IL1RAPL1 ITGB2 ITSN2 KANK1 KDR KIT LPAR1 LRP8
MACF1 MAP3K13 MAPRE3 MARK2 MFSD2A MIR21 MKLN1 MOV10 MPL MSN MUL1 MYH10 MYH14 MYO10 MYO9A NEDD4L NF2 NHERF1 NTNG1 NTNG2 NUMBL OBSL1 OSTN P2RY1 PAFAH1B1
PALM PALM2AKAP2 PALM3 PALMD PARP6 PARVA PARVB PARVG PDPN PEAK3 PLAA PLXNB1 PLXNB2 PLXNB3 PLXNC1 PLXND1 POPDC1 PRAG1 PRKDC PRKN PTK2 PTK2B PTPRD RAB21 RAC1
RAC2 RAC3 RASA1 RASAL1 RDX RELN RHOBTB1 RHOBTB2 RHOG RIMS1 RIMS2 RNF157 RREB1 S100B SEMA3E SEMA4A SEMA4D SEPTIN7 SLC23A2 SLC30A1 SMURF1 SPARC SPRY3 SPTA1 SPTB
SRC SS18L1 STAU2 SYNE3 SYT1 SYT17 SYT2 SYT3 SYT4 TAOK2 TBC1D24 TBCCD1 TPM1 UNC13A VEGFA VIL1 WDPCP WNT5A
